phosphatidylglycerol catabolic process
Bos taurus, Gene Ontology annotations

The chemical reactions and pathways resulting in the breakdown of phosphatidylglycerols, any of a class of glycerophospholipids in which the phosphatidyl group is esterified to the hydroxyl group of glycerol.

Identifier: GO:0034478
Synonyms: phosphatidylglycerol breakdown; phosphatidylglycerol catabolism; phosphatidylglycerol degradation
Parent terms: is a phosphatidylglycerol metabolic process; is a glycerophospholipid catabolic process
Aspect: biological process
Evidence codes: ISS sequence or structural similarity

Genes annotated directly (1):
- PLA2G4A (phospholipase A2 group IVA): involved in, ISS
